LPGAT1
Homo sapiens, Harmonizome dataset Pathway Commons Protein-Protein Interactions

lysophosphatidylglycerol acyltransferase 1. Acyl-CoA:lysophosphatidylglycerol (LPG) acyltransferase catalyzes the reacylation of LPG to phosphatidylglycerol, a membrane phospholipid that is an important precursor for the synthesis of cardiolipin (Yang et al., 2004 [PubMed 15485873]).[supplied by OMIM, Mar 2008] (NCBI Entrez Gene Database, 9926)

Link: http://www.ncbi.nlm.nih.gov/gene/9926
Set type: interacting protein
Association: protein-protein associations from low-throughput or high-throughput protein-protein interaction data
Measurement: association by data aggregation

Genes (31):
- ABCC1 (ATP binding cassette subfamily C member 1 (ABCC1 blood group))
- ANKHD1 (ankyrin repeat and KH domain containing 1)
- CCDC47 (coiled-coil domain containing 47)
- CDIPT (CDP-diacylglycerol--inositol 3-phosphatidyltransferase)
- CLN3 (CLN3 lysosomal/endosomal transmembrane protein, battenin)
- CLPTM1 (CLPTM1 regulator of GABA type A receptor forward trafficking)
- CLPTM1L (CLPTM1 like)
- DDOST (dolichyl-diphosphooligosaccharide--protein glycosyltransferase non-catalytic subunit)
- ELAVL1 (ELAV like RNA binding protein 1)
- FARSA (phenylalanyl-tRNA synthetase subunit alpha)
- FASTKD5 (FASTK mitochondrial RNA regulator 5)
- GOLT1B (golgi transport 1B)
- HM13 (histocompatibility minor 13)
- HNF4A (hepatocyte nuclear factor 4 alpha)
- IRAK1 (interleukin 1 receptor associated kinase 1)
- MBOAT7 (membrane bound acylglycerophosphatidylinositol O-acyltransferase MBOAT7)
- NPC1 (NPC intracellular cholesterol transporter 1)
- PIGN (phosphatidylinositol glycan anchor biosynthesis class N)
- SCAMP3 (secretory carrier membrane protein 3)
- SEL1L (SEL1L adaptor subunit of SYVN1 ubiquitin ligase)
- SPNS1 (SPNS lysolipid transporter 1, lysophospholipid)
- STT3A (STT3 oligosaccharyltransferase complex catalytic subunit A)
- STT3B (STT3 oligosaccharyltransferase complex catalytic subunit B)
- SURF4 (surfeit 4)
- TM9SF2 (transmembrane 9 superfamily member 2)
- TM9SF3 (transmembrane 9 superfamily member 3)
- TMCO1 (transmembrane and coiled-coil domains 1)
- UBC (ubiquitin C)
- UNC93B1 (unc-93B1 regulator of TLR signaling)
- YIPF3 (Yip1 domain family member 3)
- YIPF5 (Yip1 domain family member 5)
